ANGPT1 (Homo sapiens): relations recorded in curated interaction databases

ANGPT1 interacts with ACTR2 (BioGRID) [PMID 35271311]; ANGPT2 (HPRD) [PMID 9204896]; ANGPT4 (BioGRID) [PMID 33961781]; CAPZB (BioGRID) [PMID 35271311]; ESR2 (BioGRID) [PMID 29509190]; FBLN7 (BioGRID) [PMID 30924128]; ITGA5 (HPRD) [PMID 15781448]; MAPK8IP2 (IntAct/BioGRID) [PMID 25814554]; PLK1 (BioGRID) [PMID 35271311]; RND3 (BioGRID) [PMID 35271311]; STK25 (BioGRID) [PMID 35271311]; TEK (BIND/IntAct/BioGRID/HPRD) [PMID 8980223, 9204896, 9723709, 12427764, 15542434, 20708158 and 1 more]; THBD (BioGRID) [PMID 888800000189]; TIE1 (BioGRID) [PMID 18593464]; TJP1 (BioGRID) [PMID 35271311]; TUBG1 (BioGRID) [PMID 35271311].